# exocytic

Organism: Homo sapiens
Source: Harmonizome dataset GeneRIF Biological Term Annotations
Set type: biological term
Association: gene-biological term associations from literature-supported statements describing functions of genes
Measurement: association by literature curation

Genes (15):
- CAV1 (caveolin 1)
- CD99 (CD99 molecule (Xg blood group))
- DNM2 (dynamin 2)
- GJA1 (gap junction protein alpha 1)
- GORASP1 (golgi reassembly stacking protein 1)
- GORASP2 (golgi reassembly stacking protein 2)
- NF2 (NF2, moesin-ezrin-radixin like (MERLIN) tumor suppressor)
- RAB27A (RAB27A, member RAS oncogene family)
- RAB3GAP1 (RAB3 GTPase activating protein catalytic subunit 1)
- STX3 (syntaxin 3)
- STX4 (syntaxin 4)
- STX8 (syntaxin 8)
- STXBP2 (syntaxin binding protein 2)
- VTI1B (vesicle transport through interaction with t-SNAREs 1B)
- WASHC1 (WASH complex subunit 1)
